Organism: Homo sapiens
Source: Harmonizome dataset CTD Gene-Chemical Interactions
Set type: chemical
Association: gene-chemical associations by manual literature curation
Measurement: association by literature curation

Genes (9):
RELA NFKBIA NFE2L2 CASP3 SLC31A1 AHR PRKCB NFAT5 HMOX1

Gene list: benzyloxycarbonyl-isoleucyl-glutamyl(O-tert-butyl)-alanyl-leucinal
Link: http://ctdbase.org/detail.go?type=chem&acc=C090535
